Organism: Schizosaccharomyces pombe
Source: Gene Ontology annotations
Aspect: molecular function
Evidence codes: IBA biological aspect of ancestor; IEA electronic annotation; ISO sequence orthology; ISS sequence or structural similarity

Genes annotated directly (2):
- ayr2 (dehydrogenase): enables, ISO
- ayr1 (1-acyldihydroxyacetone phosphate reductase): enables, IEA; ISS; IBA

GO term: acylglycerone-phosphate reductase (NADP+) activity
Catalysis of the reaction: 1-hexadecanoyl-sn-glycero-3-phosphate + NADP+ = 1-hexadecanoylglycerone 3-phosphate + H+ + NADPH.
Identifier: GO:0000140
Synonyms: 1-acyldihydroxyacetone-phosphate reductase activity
Parent terms: is a oxidoreductase activity, acting on the CH-OH group of donors, NAD or NADP as acceptor
